VPS33A (Homo sapiens): relations recorded in curated interaction databases

VPS33A interacts with A2M (IntAct) [PMID 32814053]; ADD2 (BioGRID) [PMID 29778605]; ADSL (BioGRID) [PMID 29778605]; AGR2 (BioGRID) [PMID 30575818]; ALDH9A1 (BioGRID) [PMID 29778605]; ALG13 (BioGRID) [PMID 29778605]; AP3D1 (BioGRID) [PMID 21411634]; AP3S1 (BioGRID) [PMID 29778605]; APBB1 (BioGRID) [PMID 29778605]; APP (IntAct) [PMID 32814053]; ARHGAP32 (BioGRID) [PMID 29778605]; ATAD2 (BioGRID) [PMID 29778605]; ATG4C (BioGRID) [PMID 29778605]; BCAS3 (BioGRID) [PMID 29778605]; BCAS4 (BioGRID) [PMID 29778605]; BCL11A (BioGRID) [PMID 29778605]; BCR (BioGRID) [PMID 29778605]; BEND3 (BioGRID) [PMID 29778605]; BICD2 (BioGRID) [PMID 33961781]; BIRC6 (BioGRID) [PMID 29778605]; BOP1 (BioGRID) [PMID 29778605]; BRD4 (BioGRID) [PMID 30554943]; CABLES1 (BioGRID) [PMID 29778605]; CASKIN2 (BioGRID) [PMID 29778605]; CASP8 (IntAct) [PMID 32814053].
VPS33A interacts with CCDC127 (BioGRID) [PMID 33961781]; CCDC22 (BioGRID) [PMID 29778605]; CDC42BPA (BioGRID) [PMID 29778605]; CDC5L (IntAct/BioGRID) [PMID 20467437]; CDK1 (BioGRID) [PMID 29778605]; CDK5RAP2 (BioGRID) [PMID 29778605]; CENPI (BioGRID) [PMID 29778605]; CEP128 (BioGRID) [PMID 29778605]; CEP131 (BioGRID) [PMID 29778605]; CEP55 (BioGRID) [PMID 29778605]; CEP63 (BioGRID) [PMID 29778605]; CEP78 (BioGRID) [PMID 29778605]; CEP89 (BioGRID) [PMID 29778605]; CEP97 (BioGRID) [PMID 29778605]; CIAO2A (BioGRID) [PMID 33961781]; CLTA (BioGRID) [PMID 35831314]; CLTB (BioGRID) [PMID 21411634]; CLTC (BioGRID) [PMID 35831314]; CNOT11 (BioGRID) [PMID 29778605]; CNTRL (IntAct/BioGRID) [PMID 26638075]; CRYAB (BioGRID) [PMID 26186194]; CT55 (BioGRID) [PMID 26186194, 33961781]; CUEDC2 (BioGRID) [PMID 29778605]; CUL3 (BioGRID) [PMID 35563538]; CYLD (BioGRID) [PMID 29778605].
VPS33A interacts with D2HGDH (BioGRID) [PMID 33961781]; DCTN2 (IntAct) [PMID 32814053]; DDHD2 (BioGRID) [PMID 29778605]; DDX11 (BioGRID) [PMID 29778605]; DHPS (BioGRID) [PMID 29778605]; DNM2 (BioGRID) [PMID 29778605]; DOT1L (BioGRID) [PMID 29778605]; EFR3B (BioGRID) [PMID 29778605]; EIF3B (BioGRID) [PMID 29778605]; EIF3E (BioGRID) [PMID 29778605]; ELP3 (BioGRID) [PMID 29778605]; ELP4 (BioGRID) [PMID 29778605]; ELP6 (BioGRID) [PMID 29778605]; ERC1 (BioGRID) [PMID 29778605]; EXOC6 (BioGRID) [PMID 29778605]; FARP1 (BioGRID) [PMID 29778605]; FBXL9P (BioGRID) [PMID 33961781]; FBXO30 (BioGRID) [PMID 29778605]; FBXW11 (BioGRID) [PMID 25515538]; FKBP8 (BioGRID) [PMID 29778605]; FLII (BioGRID) [PMID 29778605]; GALNT9 (BioGRID) [PMID 33961781]; GBF1 (BioGRID) [PMID 29778605]; GDI2 (BioGRID) [PMID 29778605]; GGA2 (BioGRID) [PMID 29778605].
VPS33A interacts with GGA3 (BioGRID) [PMID 29778605]; GIT1 (BioGRID) [PMID 29778605]; GIT2 (BioGRID) [PMID 29778605]; GPHN (BioGRID) [PMID 29778605]; HAUS8 (BioGRID) [PMID 29778605]; HDAC2 (BioGRID) [PMID 29778605]; HDAC5 (BioGRID) [PMID 29778605]; HINT1 (BioGRID) [PMID 29778605]; HMMR (BioGRID) [PMID 29778605]; HNF4A (BIND) [PMID 14988562]; HOOK1 (BioGRID) [PMID 35831314]; HOOK2 (BioGRID) [PMID 29778605]; HOOK3 (BioGRID) [PMID 35831314]; HSPB8 (BioGRID) [PMID 33961781]; HULC (BioGRID) [PMID 32572027]; ICE2 (BioGRID) [PMID 29778605]; IFITM1 (BioGRID) [PMID 34709727]; IFITM3 (BioGRID) [PMID 34709727]; INF2 (BioGRID) [PMID 33961781]; INPPL1 (BioGRID) [PMID 29778605]; KARS1 (BioGRID) [PMID 29778605]; KIF16B (BioGRID) [PMID 29778605]; KIF1C (BioGRID) [PMID 29778605]; KIF3A (BioGRID) [PMID 29778605]; KIF7 (BioGRID) [PMID 29778605].
VPS33A interacts with L3MBTL2 (BioGRID) [PMID 29778605]; LAMP2 (BioGRID) [PMID 34079125]; LAMP3 (BioGRID) [PMID 34079125]; LAMTOR1 (BioGRID) [PMID 34079125]; LIMD1 (BioGRID) [PMID 29778605]; LMO7 (BioGRID) [PMID 29778605]; LRCH2 (BioGRID) [PMID 29778605]; LZTS2 (BioGRID) [PMID 29778605]; MACO1 (BioGRID) [PMID 29778605]; MAPT (IntAct) [PMID 35063084]; MON1A (IntAct/BioGRID) [PMID 20434987]; MON1B (IntAct/BioGRID) [PMID 20434987]; MSH2 (BioGRID) [PMID 29778605]; MTCL2 (BioGRID) [PMID 29778605]; MTMR7 (BioGRID) [PMID 27432908]; MYBL2 (BioGRID) [PMID 29778605]; N4BP1 (BioGRID) [PMID 29778605]; NAA35 (BioGRID) [PMID 29778605]; NCKAP5L (BioGRID) [PMID 29778605]; NDC80 (BioGRID) [PMID 29778605]; NEPRO (BioGRID) [PMID 29778605]; NIN (BioGRID) [PMID 29778605]; NPAS1 (BioGRID) [PMID 33961781]; NR3C1 (BioGRID) [PMID 31182584]; NRAS (IntAct/BioGRID) [PMID 30194290].
VPS33A interacts with NRBF2 (BioGRID) [PMID 29778605]; NRIP1 (BioGRID) [PMID 35271311]; NSUN5P1 (BioGRID) [PMID 33961781]; NT5C (BioGRID) [PMID 33961781]; NTRK1 (BioGRID) [PMID 25921289]; NUDT19 (BioGRID) [PMID 29778605]; NUP107 (BioGRID) [PMID 29778605]; NUP133 (BioGRID) [PMID 29778605]; NUP42 (BioGRID) [PMID 29778605]; NUP88 (BioGRID) [PMID 29778605]; PCBP1 (BioGRID) [PMID 29778605]; PFKL (BioGRID) [PMID 29778605]; PFKP (BioGRID) [PMID 29778605]; PHKA1 (BioGRID) [PMID 29778605]; PHLDB2 (BioGRID) [PMID 29778605]; PIBF1 (BioGRID) [PMID 29778605]; PIK3C3 (BioGRID) [PMID 29778605]; PIKFYVE (BioGRID) [PMID 29778605]; PKN2 (BioGRID) [PMID 29778605]; PKNOX1 (BioGRID) [PMID 26186194]; PLEKHA4 (BioGRID) [PMID 31091453]; PLEKHA7 (BioGRID) [PMID 29778605]; PLEKHG7 (BioGRID) [PMID 33961781]; PLEKHM1 (IntAct/BioGRID) [PMID 28325809, 33452816]; PMM1 (BioGRID) [PMID 33961781].
VPS33A interacts with POLE (BioGRID) [PMID 29778605]; POLR3A (BioGRID) [PMID 29778605]; PPCS (BioGRID) [PMID 29778605]; PPFIA1 (BioGRID) [PMID 29778605]; PPM1M (BioGRID) [PMID 33961781]; PRRC2B (BioGRID) [PMID 29778605]; PSMC1 (BioGRID) [PMID 29778605]; PTPN14 (BioGRID) [PMID 29778605]; RAB4A (BioGRID) [PMID 34079125]; RAB5A (IntAct/BioGRID) [PMID 29568061, 34079125]; RAB7A (BioGRID) [PMID 28325809, 34432599]; RAB9A (IntAct/BioGRID) [PMID 29568061, 34079125]; RABGAP1L (BioGRID) [PMID 35320721]; RBM11 (BioGRID) [PMID 29778605]; RBSN (BioGRID) [PMID 29778605]; RC3H2 (BioGRID) [PMID 29778605]; RCOR1 (BioGRID) [PMID 29778605]; RCOR3 (BioGRID) [PMID 29778605]; RECQL4 (BioGRID) [PMID 29229926]; RHOJ (BioGRID) [PMID 31871319]; ROPN1 (IntAct/BioGRID) [PMID 32296183]; RPGRIP1L (BioGRID) [PMID 29778605]; RREB1 (BioGRID) [PMID 29778605]; SEC24C (BioGRID) [PMID 29778605]; SERPINA3 (IntAct) [PMID 32814053].
VPS33A interacts with SH2B2 (BioGRID) [PMID 29778605]; SH3GLB2 (BioGRID) [PMID 29778605]; SHC1 (BioGRID) [PMID 29778605]; SMC1A (BioGRID) [PMID 29778605]; SNCA (BioGRID) [PMID 36634849]; SNX5 (BioGRID) [PMID 29778605]; SNX6 (BioGRID) [PMID 29778605]; SOX2 (IntAct/BioGRID) [PMID 23667531]; SPECC1 (BioGRID) [PMID 29778605]; SREK1 (BioGRID) [PMID 22939629]; SRPK1 (BioGRID) [PMID 29778605]; SRSF2 (BioGRID) [PMID 33961781]; STAM (BioGRID) [PMID 29778605]; STRBP (BioGRID) [PMID 29778605]; STX17 (IntAct/BioGRID) [PMID 24554770]; STX7 (BioGRID) [PMID 34079125]; TAB2 (BioGRID) [PMID 29778605]; TBC1D2B (BioGRID) [PMID 29778605]; TBC1D31 (BioGRID) [PMID 29778605]; TBK1 (BioGRID) [PMID 29778605]; TBKBP1 (BioGRID) [PMID 29778605]; TCHP (BioGRID) [PMID 29778605]; TECPR2 (BioGRID) [PMID 33961781]; TEKT4 (BioGRID) [PMID 26186194]; TELO2 (BioGRID) [PMID 29778605].
VPS33A interacts with TFRC (BioGRID) [PMID 34709727]; TGFBRAP1 (BioGRID) [PMID 26463206, 33961781, 35271311, 35831314]; TGOLN2 (IntAct/BioGRID) [PMID 29568061]; THUMPD3 (BioGRID) [PMID 29778605]; TMCC3 (BioGRID) [PMID 29778605]; TNKS (HPRD) [PMID 11382755]; TOLLIP (BioGRID) [PMID 33545068]; TOMM22 (BioGRID) [PMID 29778605]; TRAFD1 (BioGRID) [PMID 29778605]; TRIM35 (BioGRID) [PMID 33961781]; TRIM56 (BioGRID) [PMID 29778605]; TRIM67 (BioGRID) [PMID 36215168]; TRIOBP (BioGRID) [PMID 29778605]; TRIP11 (BioGRID) [PMID 29778605]; TRMU (BioGRID) [PMID 33961781]; TTC21B (BioGRID) [PMID 29778605]; TUBGCP2 (BioGRID) [PMID 29778605]; TUBGCP3 (BioGRID) [PMID 29778605]; UBR7 (BioGRID) [PMID 22939629]; UBXN6 (BioGRID) [PMID 33961781]; UFL1 (BioGRID) [PMID 32807901]; UPF3B (BioGRID) [PMID 29778605]; UVRAG (IntAct/BioGRID) [PMID 18552835, 20562859, 24554770]; VCPIP1 (BioGRID) [PMID 33961781]; VIM (BioGRID) [PMID 22939629].
VPS33A interacts with VIPAS39 (IntAct/BioGRID) [PMID 19109425]; VPS11 (IntAct/BioGRID/HPRD) [PMID 11382755, 26463206, 26496610, 29778605, 33961781, 35271311]; VPS16 (IntAct/BioGRID/HPRD) [PMID 11382755, 20190753, 22939629, 23901104, 25783203, 26463206 and 5 more]; VPS18 (IntAct/BioGRID/HPRD) [PMID 11382755, 22939629, 24554770, 25783203, 26344197, 26463206 and 5 more]; VPS39 (IntAct) [PMID 33422265]; VPS41 (IntAct/BioGRID) [PMID 22939629, 26186194, 26463206, 28514442, 28931724, 33961781 and 1 more]; VPS45 (BioGRID) [PMID 26344197]; VPS51 (BioGRID) [PMID 29778605]; VPS52 (BioGRID) [PMID 29778605]; VPS8 (BioGRID) [PMID 29778605, 35271311, 35831314]; WASHC2C (BioGRID) [PMID 29778605]; WDCP (BioGRID) [PMID 29778605]; XRCC5 (BioGRID) [PMID 29778605]; ZRANB1 (BioGRID) [PMID 33853758, 35944360]; ZUP1 (BioGRID) [PMID 29576527].
VPS33A is in a complex with TGFBRAP1 (IntAct/CORUM) [PMID 14681455, 23351085, 26463206, 29778605, 31092635]; VPS11 (IntAct/CORUM) [PMID 14681455, 23351085, 24554770, 26463206, 29778605, 31092635]; VPS16 (IntAct/CORUM) [PMID 14681455, 23351085, 24554770, 26463206, 29778605, 31092635]; VPS18 (IntAct/CORUM) [PMID 14681455, 23351085, 24554770, 26463206, 29778605, 31092635]; VPS39 (IntAct/CORUM) [PMID 14681455, 23351085, 24554770, 26463206, 29778605]; VPS41 (IntAct/CORUM) [PMID 14681455, 23351085, 24554770, 26463206, 29778605]; VPS8 (IntAct/CORUM) [PMID 14681455, 23351085, 26463206, 29778605, 31092635].